Niemann-Pick disease type C, juvenile neurologic onset
Homo sapiens, Orphanet rare diseases and associated genes

Identifier: ORPHA:216981
Parent terms: is a Niemann-Pick disease type C

Associated genes (2):
- NPC1 (NPC intracellular cholesterol transporter 1): disease-causing germline mutation(s), PMID:20301473
- NPC2 (NPC intracellular cholesterol transporter 2): disease-causing germline mutation(s), PMID:20301473
